Hypotension, Orthostatic
Homo sapiens, DisGeNET, all sources

UMLS: C0020651
Class: Disease or Syndrome

Score 0.3 or more (3):
ABCB1, OPRD1, OPRM1

Score 0.1 to 0.3 (20):
CYB561, DBH, SNCA, JAG1, ATP7A, CAV1, CYP11B2, HEXB, IL12A, IL12RB1, IRF5, POU2AF1, SPIB, AAAS, ELP1, TNFSF15, TNPO3, COQ2, CHCHD2, MMEL1

Score below 0.1, mostly text-mined (59):
- SHBG (sex hormone binding globulin)
- SELENBP1 (selenium binding protein 1)
- CCHCR1 (coiled-coil alpha-helical rod protein 1)
- ACE (angiotensin I converting enzyme)
- ADRB2 (adrenoceptor beta 2)
- AGT (angiotensinogen)
- REN (renin)
- TTR (transthyretin)
- NEDD4L (NEDD4 like E3 ubiquitin protein ligase)
- ADRB1 (adrenoceptor beta 1)
- AGTR1 (angiotensin II receptor type 1)
- ALB (albumin)
- AR (androgen receptor)
- CASP8 (caspase 8)
- CRP (C-reactive protein)
- CYP17A1 (cytochrome P450 family 17 subfamily A member 1)
- EBF1 (EBF transcription factor 1)
- MARK2 (microtubule affinity regulating kinase 2)
- F2R (coagulation factor II thrombin receptor)
- FAP (fibroblast activation protein alpha)
- GNAS (GNAS complex locus)
- GNB3 (G protein subunit beta 3)
- CXCL1 (C-X-C motif chemokine ligand 1)
- IL1B (interleukin 1 beta)
- MMP7 (matrix metallopeptidase 7)
- NOS1 (nitric oxide synthase 1)
- NPPA (natriuretic peptide A)
- NPPB (natriuretic peptide B)
- NPR3 (natriuretic peptide receptor 3)
- OLR1 (oxidized low density lipoprotein receptor 1)
- PAFAH1B1 (platelet activating factor acetylhydrolase 1b regulatory subunit 1)
- PRKN (parkin RBR E3 ubiquitin protein ligase)
- PGF (placental growth factor)
- PRKCA (protein kinase C alpha)
- PRKCB (protein kinase C beta)
- PRL (prolactin)
- CCL2 (C-C motif chemokine ligand 2)
- SLC6A3 (solute carrier family 6 member 3)
- SOD2 (superoxide dismutase 2)
- TPO (thyroid peroxidase)
- YWHAE (tyrosine 3-monooxygenase/tryptophan 5-monooxygenase activation protein epsilon)
- ARHGEF5 (Rho guanine nucleotide exchange factor 5)
- TP63 (tumor protein p63)
- NR1I2 (nuclear receptor subfamily 1 group I member 2)
- TIMELESS (timeless circadian regulator)
- DKK1 (dickkopf Wnt signaling pathway inhibitor 1)
- SF3B1 (splicing factor 3b subunit 1)
- HAVCR1 (hepatitis A virus cellular receptor 1)
- TET2 (tet methylcytosine dioxygenase 2)
- ACE2 (angiotensin converting enzyme 2)
- SLC52A2 (solute carrier family 52 member 2)
- PPP1R14A (protein phosphatase 1 regulatory inhibitor subunit 14A)
- PRRT2 (proline rich transmembrane protein 2)
- LRRK2 (leucine rich repeat kinase 2)
- DOCK11 (dedicator of cytokinesis 11)
- PWAR1 (Prader Willi/Angelman region RNA 1)
- ASXL1 (ASXL transcriptional regulator 1)
- IS1 (Adolescent idiopathic scoliosis)
- MCIDAS (multiciliate differentiation and DNA synthesis associated cell cycle protein)
